# H3K9me3 Brain Mid Frontal Lobe

Organism: Homo sapiens
Source: Enrichr library Epigenomics Roadmap HM ChIP-seq
Set type: genes marked by a histone modification in a cell type, from ChIP-seq
Resource: http://www.roadmapepigenomics.org/

Genes (182):
CNBD1 LCE1C OR4K1 CTAGE8 MTRNR2L11 CYP2B6 NEUROG2 ITIH6 FCRL2 TARM1 KIR3DS1 SSR4 OR4A8 BIRC8 OR7E24 ZNF880 SIX6 KIR3DP1 OR4B1 PRDM13 SIRPB1 DIO3 CYP2F2P MTRNR2L3 CMTM8
CAPZA3 SERPINA7 DCAF4L2 OR4M2B ALX1 KIR2DS3 MTRNR2L2 CTAGE6 MTCP1 MTRNR2L10 MSX2 HOXD13 OR9A4 TMEM174 IDH3G DKC1 HOXD3 RANBP17 PCDHB3 PCDHGA10 XIAP OR10AD1 DCAF8L2 MTRNR2L1 CEACAM21
KIR3DL2 SIGLEC6 MOXD2P LCE1B AR CEACAM20 KIR2DS4 CTAGE4 DEFB125 ZPBP2 PRSS58 ZIC4 KIR3DL3 DCAF4L1 OR1N1 KIR2DL5A KIR2DS1 PCDHB1 GIMAP5 KIR2DS5 SLC6A5 HOXA10 OR13A1 OR2AT4 MTRNR2L4
CCDC166 DCAF8L1 MTRNR2L13 PDX1 CTAGE1 ZNF648 MIR196A1 SERPINA5 ZNF418 OR7D4 RBM3 TBX15 TBX5 OOEP MIR501 ADCY7 CLDN14 KIR2DL2 MYF5 OR10H3 NR0B1 LAS1L LHX1 KIR2DL5B OTUD5
XCR1 CTAGE9 MS4A1 OR52I2 CDC27 TMEM185A IGSF11 APEX2 PCDHB4 OR6P1 REM1 CD33 MTRNR2L5 SNX16 BRCC3 NKX2-6 OR4M2 FRG1 OR10H4 ZFP28 KIR2DS2 MAGEE2 OR4M1 KIR3DL1 MIR500B
HOXD10 EDA2R KIR2DP1 SLFN12L CYP2F1 TBX20 DEFB119 SUN5 IL36B CSRP3 FSHR HOXA2 OR4S2 FSIP2 OR4X2 KIR2DL3 UBE2QL1 CRCT1 KIR2DL4 FGF13 SLFN12 NLRP4 OR52I1 OR4A5 DEFB115
MIR767 PAX3 MPP1 HOXB6 GIMAP1 SLC35A2 GPR50 MIR500A IVL ARHGAP39 DCAF4 MIR223 PLCZ1 MTRNR2L7 SIRPG SDR42E1 OR2L13 RIMBP2 ADAM6 BPIFA2 KIR2DL1 LCE6A MIA2 OR2Y1 ADAM18
NKX2-3 AHSP ASB18 LCE1E CTAGE15 HOTAIR FCRL1
